L-asparagine biosynthetic process
Schizosaccharomyces pombe, Gene Ontology annotations

The chemical reactions and pathways resulting in the formation of asparagine, (2S)-2-amino-3-carbamoylpropanoic acid.

Identifier: GO:0070981
Synonyms: L-asparagine anabolism; L-asparagine biosynthesis; L-asparagine formation; L-asparagine synthesis
Parent terms: is a aspartate family amino acid biosynthetic process
Aspect: biological process
Evidence codes: IBA biological aspect of ancestor; IEA electronic annotation; IMP mutant phenotype

Genes annotated directly (1):
- asn1 (asparagine synthetase): involved in, IMP PMID:17622533; IEA; IBA
